Organism: Homo sapiens
Source: Probes & Drugs

Targets (5):
- ALDH1A1 (aldehyde dehydrogenase 1 family member A1): biochemical pActivity 4.42
- HPGD (15-hydroxyprostaglandin dehydrogenase): biochemical pActivity 4.65
- HSD17B10 (hydroxysteroid 17-beta dehydrogenase 10): biochemical pActivity 4.4
- KDM4E (lysine demethylase 4E): biochemical pActivity 4.7
- PDE3A (phosphodiesterase 3A): biochemical pActivity 5.01

Compound: FOSFOSAL
